Factor: U2AF1 (U2 small nuclear RNA auxiliary factor 1) (part 1 of 4)
Species: Homo sapiens
Database: GTRD 20.06
Method: at least one ChIP-seq meta-cluster of the factor in the promoter, -1000 to +100 bp from the transcription start site

Bound genes (12277):
A1BG A1BG-AS1 A2M A2M-AS1 AAAS AADACP1 AADAT AAGAB AAK1 AAMDC AANAT AAR2 AARS2 AARSD1 AASDH AASDHPPT AASS AATBC AATF ABAT ABCA1 ABCA17P ABCA2 ABCA3 ABCA5
ABCA7 ABCB10 ABCB4 ABCB6 ABCB8 ABCB9 ABCC1 ABCC11 ABCC2 ABCC3 ABCC5 ABCD3 ABCD4 ABCF1 ABCF2 ABCF3 ABCG5 ABHD1 ABHD11 ABHD12 ABHD14A ABHD14A-ACY1 ABHD14B ABHD15 ABHD17B
ABHD18 ABHD2 ABHD3 ABHD5 ABHD6 ABHD8 ABI2 ABITRAM ABL1 ABL2 ABLIM1 ABO ABR ABRAXAS1 ABRAXAS2 ABT1 ABTB1 ABTB2 AC000035.1 AC002310.4 AC002470.1 AC003102.1 AC004233.1 AC004233.2 AC004233.3
AC004771.3 AC004803.1 AC004839.2 AC004854.2 AC004895.1 AC004908.2 AC005041.3 AC005224.1 AC005229.4 AC005280.1 AC005288.1 AC005332.1 AC005332.4 AC005486.1 AC005523.1 AC005586.2 AC005614.1 AC005696.1 AC005746.1 AC005746.2 AC005759.1 AC005779.2 AC005785.1 AC005786.2 AC005828.4
AC005837.4 AC005920.1 AC005921.2 AC006076.1 AC006238.1 AC006441.3 AC006449.2 AC006449.6 AC006483.2 AC006960.3 AC007029.1 AC007099.2 AC007250.1 AC007493.2 AC007601.2 AC007608.2 AC007637.1 AC007663.3 AC007686.3 AC007881.3 AC007950.2 AC008115.1 AC008115.3 AC008115.4 AC008438.2
AC008440.3 AC008443.4 AC008543.5 AC008572.1 AC008574.1 AC008592.2 AC008608.2 AC008622.2 AC008734.2 AC008735.1 AC008735.2 AC008738.3 AC008750.5 AC008764.6 AC009061.1 AC009065.7 AC009093.6 AC009118.2 AC009126.1 AC009133.2 AC009133.4 AC009163.7 AC009309.1 AC009403.2 AC009407.1
AC009560.1 AC009570.1 AC009720.1 AC009812.1 AC009831.1 AC009961.1 AC009988.1 AC010198.1 AC010205.1 AC010271.2 AC010319.3 AC010327.5 AC010333.3 AC010335.1 AC010336.1 AC010487.3 AC010547.2 AC010654.1 AC010719.1 AC010761.2 AC010761.5 AC010761.6 AC010907.2 AC010913.1 AC010973.2
AC010976.1 AC010997.3 AC011005.4 AC011445.2 AC011466.1 AC011481.1 AC011509.1 AC011815.1 AC012065.3 AC012313.7 AC012313.9 AC012358.3 AC012366.1 AC012456.2 AC012485.1 AC012506.2 AC012615.1 AC012676.1 AC012676.3 AC013394.1 AC013472.2 AC013546.1 AC013565.3 AC013726.1 AC015726.1
AC015802.4 AC015813.1 AC015849.2 AC015912.3 AC015917.2 AC016027.1 AC016257.1 AC016405.2 AC016526.4 AC016738.1 AC016773.1 AC016831.1 AC016876.3 AC016999.1 AC017083.1 AC017083.2 AC017104.1 AC017104.3 AC018553.2 AC018761.2 AC019131.1 AC020656.2 AC020765.2 AC020910.5 AC020978.4
AC020978.5 AC021549.1 AC022007.1 AC022098.2 AC022098.4 AC022144.1 AC022167.1 AC022167.2 AC022364.1 AC022400.2 AC022613.2 AC022784.6 AC023310.4 AC023509.3 AC023790.2 AC024267.6 AC024651.2 AC025048.1 AC025262.1 AC025287.2 AC025754.1 AC025766.1 AC026191.1 AC026202.2 AC026202.3
AC026401.1 AC026471.4 AC026691.1 AC027031.2 AC027307.1 AC027601.3 AC027644.3 AC027682.6 AC027688.2 AC027801.1 AC034102.3 AC034102.6 AC040914.1 AC048341.2 AC051619.6 AC051619.8 AC055720.1 AC064801.1 AC064807.3 AC064836.3 AC067750.1 AC067930.1 AC068025.1 AC068205.2 AC068724.1
AC068831.6 AC069148.1 AC069185.1 AC069213.1 AC073046.1 AC073263.2 AC073283.2 AC073314.1 AC073508.3 AC073842.2 AC073896.4 AC073957.1 AC074032.1 AC074044.1 AC074050.2 AC074050.3 AC074212.1 AC074327.1 AC078846.1 AC078883.2 AC078909.1 AC079305.1 AC079305.3 AC079610.1 AC080013.5
AC083862.2 AC083880.1 AC084018.1 AC084018.2 AC084082.1 AC084809.1 AC087164.1 AC087239.1 AC087257.1 AC087276.2 AC087289.2 AC087388.1 AC087623.2 AC087752.3 AC090115.1 AC090527.3 AC090607.5 AC090826.2 AC090844.2 AC090952.2 AC091045.1 AC091053.2 AC091133.3 AC091153.4 AC091212.1
AC091271.1 AC092143.2 AC092720.1 AC092944.1 AC093152.1 AC093484.4 AC093503.1 AC093512.1 AC093627.3 AC093677.2 AC093904.1 AC096536.2 AC096920.1 AC097532.2 AC097641.2 AC098850.2 AC098934.4 AC099343.2 AC099398.1 AC099811.5 AC100778.3 AC100791.1 AC100791.2 AC100835.1 AC103591.3
AC103702.1 AC103724.3 AC103925.1 AC103952.1 AC104123.1 AC104135.1 AC104187.1 AC104506.1 AC104521.1 AC104532.2 AC104534.1 AC104985.2 AC105020.6 AC105137.2 AC106028.2 AC106820.4 AC106874.1 AC108002.1 AC108134.2 AC108488.1 AC108751.4 AC108868.2 AC110285.2 AC110285.5 AC110285.6
AC110769.1 AC110769.2 AC111182.1 AC112176.1 AC112220.2 AC112907.3 AC114271.1 AC114488.3 AC114730.1 AC114803.1 AC114956.3 AC116021.1 AC116036.2 AC117394.2 AC118553.1 AC118755.2 AC120024.1 AC120114.2 AC121761.2 AC125494.1 AC126175.2 AC126696.1 AC126763.1 AC126773.6 AC127002.2
AC127496.5 AC128709.3 AC129492.2 AC130343.2 AC131235.3 AC131391.1 AC132217.1 AC132872.1 AC132872.2 AC132872.3 AC133550.3 AC133919.2 AC134043.2 AC134349.1 AC134682.1 AC134772.1 AC135012.1 AC135048.3 AC135050.5 AC135178.4 AC137579.1 AC137590.2 AC137630.3 AC138393.3 AC138512.1
AC139149.1 AC139530.1 AC140118.1 AC142472.1 AC145207.7 AC145285.3 AC145285.6 AC231533.1 AC233992.1 AC233992.3 AC242426.2 AC242426.3 AC243547.2 AC243571.2 AC243585.2 AC243829.1 AC244453.2 AC245014.3 AC245052.1 AC245140.2 AC245519.1 AC246785.3 AC254629.1 AC254633.1 ACAA1
ACAA2 ACACA ACACB ACAD10 ACAD11 ACADM ACADS ACADVL ACAP1 ACAP2 ACAP3 ACAT1 ACAT2 ACBD3 ACBD4 ACBD5 ACCS ACD ACE ACER2 ACER3 ACHE ACIN1 ACKR2 ACLY
ACO1 ACO2 ACOT1 ACOT13 ACOT2 ACOT7 ACOT8 ACOT9 ACOX1 ACOX2 ACOX3 ACP2 ACP6 ACP7 ACSF2 ACSF3 ACSL3 ACSL6 ACSL6-AS1 ACSM1 ACSM5 ACSS2 ACSS3 ACTA2 ACTB
ACTG1 ACTG1P22 ACTG1P25 ACTL6A ACTL6B ACTMAP ACTN3 ACTN4 ACTR10 ACTR2 ACTR3 ACTR3C ACTR5 ACTR6 ACTR8 ACVR1 ACVR1C ACVR2A ACVR2B ACVR2B-AS1 ACY1 ACYP1 ACYP2 AD000671.3 ADA
ADAM10 ADAM11 ADAM15 ADAM17 ADAMTS14 ADAMTS3 ADAMTSL2 ADAMTSL4 ADAMTSL5 ADAP1 ADAP2 ADAR ADARB1 ADAT1 ADAT2 ADAT3 ADCK1 ADCK5 ADCY4 ADCY7 ADCY9 ADD1 ADD3 ADD3-AS1 ADGRA2
ADGRB3 ADGRE2 ADGRE3 ADGRF3 ADGRG1 ADGRG3 ADGRG6 ADGRL1 ADGRL1-AS1 ADGRV1 ADH5 ADHFE1 ADI1 ADISSP ADK ADNP ADNP-AS1 ADNP2 ADO ADORA2A ADORA2B ADPGK ADPRHL1 ADPRS ADRA1D
ADRM1 ADSL ADSS1 AEBP2 AEN AF111167.1 AF129075.2 AF129408.1 AF213884.3 AFAP1L1 AFDN AFF1 AFF4 AFF4-DT AFG1L AFG2A AFG2B AFG3L1P AFG3L2 AFMID AFTPH AGA AGAP1 AGAP1-IT1 AGAP2-AS1
AGAP3 AGBL2 AGBL5 AGBL5-AS1 AGFG1 AGFG2 AGK AGK-DT AGL AGMAT AGO1 AGO3 AGPAT1 AGPAT3 AGPAT5 AGRN AGTRAP AHCTF1 AHCY AHCYL1 AHCYL2 AHDC1 AHI1 AHI1-DT AHNAK
AHSA1 AHSA2P AHSG AIDA AIF1L AIFM2 AIG1 AIMP1 AIRIM AJM1 AJUBA AK1 AK2 AK3 AK4 AK6 AKAP1 AKAP1-DT AKAP10 AKAP11 AKAP12 AKAP13 AKAP19 AKAP2 AKAP3
AKAP7 AKAP8 AKAP8L AKAP9 AKIP1 AKIRIN1 AKIRIN2 AKR1A1 AKR1B1 AKR1C3 AKR1D1 AKR7A2 AKT1 AKT1S1 AKT2 AL008635.1 AL008636.1 AL008718.2 AL009181.1 AL020996.1 AL021578.1 AL021807.1 AL021878.2 AL022157.1 AL022311.1
AL023581.2 AL023803.3 AL023806.1 AL023881.1 AL031432.3 AL031665.2 AL031848.1 AL033528.2 AL034428.1 AL034548.1 AL035420.3 AL035427.1 AL049597.2 AL049612.1 AL049780.2 AL049796.1 AL050320.1 AL078587.1 AL080276.2 AL096828.3 AL109614.1 AL109936.2 AL117335.1 AL118558.3 AL121761.1
AL121894.2 AL121906.1 AL121989.1 AL132711.1 AL132712.1 AL132801.1 AL132857.1 AL133304.3 AL133346.1 AL133396.2 AL133520.1 AL135905.1 AL136131.3 AL136141.1 AL136172.1 AL136295.2 AL136301.1 AL136309.4 AL136376.1 AL136964.1 AL137009.1 AL137060.3 AL137798.1 AL137802.2 AL137856.1
AL138733.2 AL138762.1 AL138831.1 AL138831.2 AL138966.2 AL139035.1 AL139099.4 AL139130.1 AL139246.5 AL139286.2 AL139288.1 AL139412.1 AL139424.1 AL139807.1 AL157400.5 AL157813.1 AL157888.1 AL157904.1 AL158152.2 AL158211.3 AL158832.1 AL158835.2 AL160035.1 AL160291.1 AL160408.2
AL161640.1 AL161669.1 AL161729.1 AL161785.3 AL161937.1 AL161938.1 AL162231.2 AL162591.2 AL353622.2 AL353708.1 AL353708.3 AL353747.2 AL353771.1 AL353801.3 AL353803.4 AL354674.1 AL354707.1 AL354811.1 AL354861.3 AL354892.1 AL355001.2 AL355816.1 AL355870.1 AL356309.1 AL356310.1
AL356488.2 AL356652.1 AL357033.1 AL357033.3 AL357314.1 AL358613.2 AL358933.1 AL359182.1 AL359397.1 AL359710.1 AL359711.2 AL359878.1 AL360012.1 AL360182.2 AL360268.2 AL365436.2 AL390066.1 AL390294.1 AL391069.3 AL391095.3 AL392046.1 AL392172.1 AL442128.2 AL445490.1 AL445645.1
AL445685.1 AL449266.1 AL449423.1 AL450344.3 AL451007.2 AL451085.1 AL499627.1 AL512274.1 AL512604.3 AL513314.1 AL513320.1 AL590133.1 AL590714.1 AL591845.1 AL592146.1 AL592166.1 AL592494.2 AL596094.1 AL611929.1 AL627171.1 AL645939.4 AL645941.1 AL645941.3 AL662797.1 AL691403.2
AL691432.2 AL691482.3 AL731577.2 AL732314.6 AL807740.1 AL928921.1 ALAD ALAS1 ALCAM ALDH18A1 ALDH1A2 ALDH1B1 ALDH1L1 ALDH1L1-AS2 ALDH3A1 ALDH3A2 ALDH3B1 ALDH4A1 ALDH5A1 ALDH7A1 ALDH9A1 ALDOA ALDOC ALG1 ALG10
ALG10B ALG11 ALG12 ALG13 ALG14 ALG2 ALG3 ALG5 ALG6 ALG8 ALG9 ALKBH1 ALKBH2 ALKBH3 ALKBH4 ALKBH5 ALKBH6 ALKBH7 ALKBH8 ALLC ALMS1 ALOX12P2 ALOX5 ALS2 ALYREF
AMACR AMBP AMD1 AMDHD2 AMER1 AMFR AMMECR1L AMN1 AMN1-AS1 AMOTL2 AMPD2 AMPD3 AMT AMZ2 AMZ2P1 ANAPC1 ANAPC11 ANAPC13 ANAPC15 ANAPC2 ANAPC4 ANAPC5 ANAPC7 ANG ANGEL1
ANGPTL4 ANGPTL8 ANK1 ANK2 ANKAR ANKEF1 ANKHD1 ANKHD1-DT ANKHD1-EIF4EBP3 ANKIB1 ANKLE2 ANKMY1 ANKMY2 ANKRA2 ANKRD10 ANKRD11 ANKRD11-AS2 ANKRD12 ANKRD13A ANKRD13B ANKRD13C ANKRD13C-DT ANKRD13D ANKRD16 ANKRD17
ANKRD17-DT ANKRD2 ANKRD23 ANKRD24 ANKRD27 ANKRD28 ANKRD31 ANKRD33B ANKRD34A ANKRD35 ANKRD36 ANKRD36B ANKRD37 ANKRD39 ANKRD40 ANKRD42 ANKRD42-DT ANKRD46 ANKRD49 ANKRD50 ANKRD52 ANKRD53 ANKRD54 ANKRD63 ANKRD65
ANKS1A ANKS3 ANKS6 ANKZF1 ANLN ANO10 ANO6 ANO7 ANO8 ANP32A ANP32B ANP32E ANPEP ANTKMT ANTXR1 ANTXR2 ANXA11 ANXA2 ANXA2R ANXA2R-AS1 ANXA4 ANXA5 ANXA6 ANXA7 ANXA9
AOC4P AOPEP AP000240.1 AP000347.2 AP000547.3 AP000640.1 AP000692.2 AP000757.2 AP000769.2 AP000781.1 AP000892.1 AP000894.4 AP000936.1 AP001062.2 AP001062.3 AP001107.3 AP001107.5 AP001160.3 AP001178.1 AP001267.1 AP001267.2 AP001269.4 AP001432.1 AP001437.1 AP001496.2
AP001972.4 AP002433.1 AP002478.2 AP002761.2 AP003031.1 AP003068.1 AP003119.3 AP003396.3 AP003419.2 AP003419.3 AP003680.1 AP004609.3 AP005329.3 AP005432.2 AP006287.2 AP006621.1 AP1AR AP1G1 AP1G2 AP1M1 AP1S1 AP2A1 AP2A2 AP2B1 AP2S1
AP3B1 AP3B2 AP3D1 AP3M1 AP3M2 AP3S1 AP3S2 AP4M1 AP5B1 AP5M1 AP5S1 AP5Z1 APAF1 APBA3 APBB2 APC APC2 APCDD1 APEH APEX1 APH1A APH1B API5 APIP APLF
APLP2 APMAP APOA1 APOB APOBEC3B APOBEC3F APOBEC3G APOC1 APOC1P1 APOC2 APOC3 APOE APOH APOL2 APOLD1 APOM APOO APPBP2 APPL2 APRT APTR APTX AQP11 AQP6 AQP7
AQR ARAP1 ARAP2-AS1 ARB2A ARCN1 AREG AREL1 ARF1 ARF4 ARF5 ARF6 ARFGAP1 ARFGAP2 ARFGAP3 ARFGEF1 ARFGEF1-DT ARFGEF3 ARFIP2 ARFRP1 ARHGAP1 ARHGAP11A ARHGAP11B-DT ARHGAP12 ARHGAP18 ARHGAP21
ARHGAP22 ARHGAP27 ARHGAP28 ARHGAP35 ARHGAP4 ARHGAP40 ARHGAP45 ARHGAP5 ARHGAP6 ARHGAP9 ARHGDIA ARHGEF1 ARHGEF10 ARHGEF12 ARHGEF16 ARHGEF17 ARHGEF17-AS1 ARHGEF19 ARHGEF2 ARHGEF25 ARHGEF28 ARHGEF3 ARHGEF37 ARHGEF39 ARHGEF6
ARHGEF7 ARID1A ARID1B ARID2 ARID3A ARID4A ARID4B ARID5A ARIH1 ARIH2 ARIH2OS ARK2N ARL1 ARL14EP ARL15 ARL16 ARL2 ARL2-SNX15 ARL3 ARL4A ARL4D ARL5B ARL6 ARL6IP1 ARL6IP4
ARL6IP5 ARL6IP6 ARL8A ARL8B ARMC1 ARMC10 ARMC5 ARMC6 ARMC7 ARMC9 ARMCX5 ARMCX5-GPRASP2 ARMH1 ARMH3 ARMH4 ARNT ARPC1A ARPC1B ARPC3 ARPC4 ARPC4-TTLL3 ARPC5 ARPC5L ARPP19 ARRB2
ARRDC1 ARRDC2 ARRDC3 ARRDC3-AS1 ARSB ARSD ARSG ARSI ARSK ART5 ARTN ARV1 ARVCF ASAH1 ASAH2B ASAP2 ASB1 ASB16 ASB16-AS1 ASB6 ASB9 ASCC1 ASCC2 ASF1A ASF1B
ASGR1 ASGR2 ASH1L ASH2L ASIC1 ASIC4 ASL ASNS ASPDH ASPHD1 ASPSCR1 ASRGL1 ASS1 ASTE1 ASTL ASXL1 ATAD1 ATAD2 ATAD2B ATAD3A ATAD3B ATAD3C ATAD5 ATAT1 ATE1
ATF1 ATF2 ATF3 ATF4 ATF5 ATF6 ATF6-DT ATF7 ATF7-NPFF ATF7IP ATF7IP2 ATG10 ATG101 ATG12 ATG13 ATG14 ATG16L1 ATG16L2 ATG2A ATG3 ATG4A ATG4B ATG4D ATG5 ATG7
ATG9A ATG9B ATIC ATL1 ATL2 ATL3 ATM ATMIN ATN1 ATOSA ATOSB ATOX1 ATP10B ATP10D ATP11B ATP13A1 ATP13A2 ATP13A4 ATP1A1 ATP1A1-AS1 ATP1A3 ATP1B1 ATP1B3 ATP2A2 ATP2B1
ATP5F1A ATP5F1B ATP5F1D ATP5IF1 ATP5MC1 ATP5MC2 ATP5MC3 ATP5ME ATP5MG ATP5MGP3 ATP5MJ ATP5MK ATP5PD ATP5PF ATP6AP1 ATP6AP1-DT ATP6V0A1 ATP6V0B ATP6V0C ATP6V0D1 ATP6V0D1-DT ATP6V1A ATP6V1B1-AS1 ATP6V1B2 ATP6V1C2
ATP6V1D ATP6V1E2 ATP6V1F ATP6V1G1 ATP6V1G2 ATP6V1G2-DDX39B ATP6V1H ATP7B ATP8A1 ATP8B1-AS1 ATP8B2 ATP8B3 ATP9A ATP9B ATPAF2 ATPSCKMT ATR ATRAID ATRN ATXN1 ATXN1L ATXN2 ATXN2L ATXN7 ATXN7L1
ATXN7L3 ATXN7L3B AUH AUNIP AUP1 AURKA AURKAIP1 AURKB AUTS2 AVL9 AVPI1 AXDND1 AXIN2 AXL AZGP1 AZIN1 B2M B3GALNT2 B3GALT1-AS1 B3GALT4 B3GALT6 B3GALT9 B3GAT3 B3GLCT B3GNT2
B3GNT3 B3GNT5 B3GNT7 B4GALNT1 B4GALT1 B4GALT2 B4GALT3 B4GALT4 B4GALT7 B4GAT1 B4GAT1-DT B9D1 BABAM2 BACC1 BACE1 BACE2 BAD BAG1 BAG4 BAG5 BAG6 BAHCC1 BAIAP2 BAIAP2-DT BAIAP2L1
BAIAP3 BAK1 BAMBI BANF1 BANP BAP1 BARD1 BARHL1 BATF3 BAX BAZ1A BAZ1A-AS1 BAZ1B BAZ2A BAZ2B BBC3 BBLN BBOF1 BBS1 BBS12 BBS5 BBS9 BBX BCAM BCAN-AS2
BCAP29 BCAP31 BCAR1 BCAR3 BCAS1 BCAS3 BCAS4 BCAT2 BCCIP BCDIN3D-AS1 BCKDHA BCKDHB BCKDK BCL10 BCL11A BCL11B BCL2L1 BCL2L11 BCL2L12 BCL2L13 BCL2L2 BCL2L2-PABPN1 BCL3 BCL7A BCL7B
BCL7C BCL9L BCLAF1 BCORL1 BCR BCRP2 BCRP8 BCS1L BDNF-AS BDP1 BECN1 BEND3 BEND6 BEND7 BET1 BET1L BFAR BFSP1 BHLHA15 BHLHE40 BHLHE40-AS1 BICD1 BICD2 BICRA BICRA-AS2
BICRAL BIN3 BIRC2 BIRC3 BIRC5 BIRC6 BIRC7 BISPR BIVM BKGD BLCAP BLM BLMH BLOC1S1 BLOC1S2 BLOC1S3 BLOC1S5 BLOC1S5-TXNDC5 BLOC1S6 BLTP2 BLTP3A BLTP3B BLTP3B-DT BLVRB BMAL1
BMERB1 BMF BMI1 BMP1 BMP2K BMP4 BMP8B BMPR1A BMPR2 BMS1 BMS1P4 BMS1P4-AGAP5 BNIP1 BNIP2 BNIP3 BNIP3L BOD1 BOD1L1 BOK BOLA1 BOLA3 BOLA3-DT BOP1 BORCS5 BORCS7
BORCS8 BPGM BPHL BPIFB1 BPNT1 BPTF BRAF BRAP BRAT1 BRCA1 BRCA2 BRCC3 BRD2 BRD3OS BRD8 BRD9 BRF1 BRF2 BRI3 BRI3BP BRICD5 BRIX1 BRK1 BRME1 BRMS1
BRMS1L BROX BRPF1 BRSK1 BRWD1 BRWD3 BSCL2 BSDC1 BSG BST2 BTAF1 BTBD1 BTBD10 BTBD16 BTBD19 BTBD3 BTBD7 BTBD8 BTC BTD BTF3 BTF3L4 BTG1 BTG2 BTG2-DT
BTG3 BTG3-AS1 BTK BTN2A1 BTN2A3P BTNL12P BTNL9 BTRC BUB1 BUB1B BUB3 BUD13 BUD13-DT BUD23 BUD31 BX284668.6 BX323046.1 BZW1 BZW1-AS1 BZW2 C10orf143 C10orf88 C11orf24 C11orf52 C11orf58
C11orf68 C11orf71 C11orf91 C11orf98 C12orf43 C12orf60 C12orf75 C12orf76 C14orf119 C14orf93 C15orf40 C15orf61 C16orf46 C16orf86 C16orf95 C16orf95-DT C17orf100 C17orf113 C17orf58 C17orf67 C17orf75 C18orf32 C19orf25 C19orf38 C19orf44
C19orf47 C19orf48P C19orf73 C1D C1GALT1C1 C1GALT1C1L C1orf122 C1orf159 C1orf167 C1orf174 C1orf198 C1orf216 C1orf35 C1orf52 C1orf53 C1orf56 C1orf74 C1QBP C1QL4 C1QTNF1 C1QTNF1-AS1 C1QTNF12 C1RL C2 C20orf204
C21orf58 C21orf91 C22orf23 C22orf39 C22orf46P C2CD2 C2CD2L C2CD3 C2CD4A C2CD5 C2orf15 C2orf42 C2orf68 C2orf72 C2orf76 C2orf92 C3 C3orf38 C4orf33 C4orf36 C4orf46 C5AR1 C5orf15 C5orf63 C6orf132
C6orf136 C6orf47 C6orf62 C6orf89 C7orf25 C8G C8orf33 C8orf44 C8orf76 C8orf82 C8orf88 C9orf152 C9orf163 C9orf43 C9orf72 C9orf78 C9orf85 CA13 CA5A CA5BP1 CA7 CA8 CAAP1 CAB39 CABIN1
CABLES1 CABLES2 CABP1 CACFD1 CACHD1 CACNA1G CACNA1G-AS1 CACNA1H CACNA2D4 CACNB1 CACNB4 CACTIN CACTIN-AS1 CACUL1 CACYBP CADM1 CADM2 CADM4 CAGE1 CALCOCO1 CALCOCO2 CALCP CALD1 CALM1 CALM2
CALM3 CALML4 CALR CALR3 CALU CAMK2B CAMK2D CAMK2G CAMK2N1 CAMKK1 CAMKK2 CAMKMT CAMLG CAMSAP2 CAMTA1 CAMTA2 CAND1 CAND2 CANT1 CANX CAP1 CAPG CAPN1 CAPN1-AS1 CAPN10
CAPN12 CAPN15 CAPNS1 CAPRIN1 CAPRIN2 CAPS CAPS2 CAPZB CARD10 CARD19 CARD8 CARD9 CARF CARHSP1 CARHSP1-DT CARM1 CARMIL1 CARMIL2 CARMIL2P1 CARMIL3 CARS2 CASC11 CASC2 CASC3 CASKIN2
CASP2 CASP3 CASP6 CASP7 CASP9 CAST CASTOR1 CASTOR3P CASZ1 CAT CATIP CATIP-AS1 CATSPER2P1 CATSPERD CATSPERE CATSPERG CAV1 CAV2-DT CAVIN1 CBARP CBFA2T2 CBFA2T3 CBFB CBL CBLL1
CBLN2 CBLN3 CBR3-AS1 CBR4 CBX1 CBX2 CBX3 CBX3P2 CBX4 CBX5 CBX8 CBY1 CC2D1A CC2D1B CCAR1 CCAR2 CCDC106 CCDC107 CCDC112 CCDC116 CCDC117 CCDC12 CCDC122 CCDC124 CCDC125
CCDC126 CCDC127 CCDC13 CCDC13-AS1 CCDC137 CCDC137P1 CCDC138 CCDC142 CCDC146 CCDC148 CCDC150 CCDC159 CCDC162P CCDC163 CCDC167 CCDC174 CCDC18 CCDC183 CCDC191 CCDC194 CCDC24 CCDC25 CCDC28A CCDC28A-AS1 CCDC34
CCDC38 CCDC40 CCDC43 CCDC47 CCDC51 CCDC57 CCDC59 CCDC6 CCDC61 CCDC69 CCDC7 CCDC71L CCDC77 CCDC78 CCDC82 CCDC83 CCDC85A CCDC86 CCDC88A CCDC88B CCDC88C CCDC9 CCDC90B CCDC91 CCDC92B
CCDC93 CCDC97 CCDC9B CCHCR1 CCL16 CCM2L CCN1 CCN2 CCNA2 CCNB1 CCNB1IP1 CCNB2 CCNB3 CCNC CCND1 CCND2 CCND3 CCNDBP1 CCNE2 CCNF CCNG1 CCNG2 CCNH CCNI CCNJL
CCNK CCNL1 CCNL2 CCNO CCNP CCNT1 CCNT2 CCNY CCNYL1 CCPG1 CCR10 CCR6 CCS CCSAP CCT2 CCT3 CCT4 CCT5 CCT6A CCT6B CCT7 CCT8 CCZ1B CCZ1P1 CD101-AS1
CD163L1 CD164 CD19 CD27-AS1 CD274 CD2AP CD320 CD46 CD55 CD59 CD63 CD68 CD72 CD74 CD83 CD8A CD99 CDADC1 CDC123 CDC14A CDC14B CDC16 CDC20 CDC20-DT CDC25A
CDC25B CDC25C CDC26 CDC27 CDC34 CDC37 CDC37L1 CDC37L1-DT CDC40 CDC42 CDC42BPA CDC42BPB CDC42EP1 CDC42EP3 CDC42EP4 CDC42SE1 CDC42SE2 CDC45 CDC50A CDC5L CDC6 CDC7 CDC73 CDCA2 CDCA3
CDCA4 CDCA5 CDCA7 CDCA8 CDH13-AS2 CDH22 CDH23 CDH24 CDHR2 CDHR3 CDIN1 CDIP1 CDIPT CDIPTOSP CDK1 CDK10 CDK11A CDK12 CDK13 CDK16 CDK17 CDK19 CDK2AP2 CDK3 CDK4
CDK5 CDK5R1 CDK5RAP1 CDK5RAP2 CDK5RAP3 CDK6 CDK6-AS1 CDK7 CDK9 CDKAL1 CDKL1 CDKL3 CDKN1A CDKN1B CDKN1C CDKN2A CDKN2AIP CDKN2C CDKN2D CDKN3 CDNF CDO1 CDON CDPF1 CDR2
CDR2-DT CDS1 CDT1 CDV3 CDYL CDYL-AS1 CEACAM1 CEACAM16-AS1 CEACAM21 CEACAM7 CEBPA CEBPA-DT CEBPB CEBPB-AS1 CEBPG CEBPZ CEBPZOS CELF1 CELF4 CELF6 CELSR3 CEMIP2 CENPA CENPB CENPBD1P
CENPC CENPE CENPF CENPN CENPO CENPP CENPQ CENPS CENPS-CORT CENPT CENPU CENPW CENPX CEP104 CEP112 CEP120 CEP131 CEP135 CEP162 CEP164 CEP170 CEP170B CEP19 CEP192 CEP250
CEP290 CEP295 CEP350 CEP43 CEP44 CEP57 CEP57L1 CEP63 CEP68 CEP70 CEP76 CEP78 CEP83 CEP83-DT CEP85 CEP85L CEP95 CEPT1 CERCAM CERS2 CERS4 CERS5 CERS6 CERT1 CES2
CES3 CES4A CES5A CETN3 CETN3-AS1 CFAP119 CFAP184 CFAP20 CFAP206 CFAP20DC CFAP210 CFAP221 CFAP276 CFAP298 CFAP298-TCP10L CFAP36 CFAP410 CFAP418 CFAP52 CFAP53 CFAP61 CFAP65 CFAP65-AS1 CFAP68 CFAP69
CFAP91 CFAP96 CFAP97 CFAP99 CFB CFDP1 CFL1 CFL1P1 CFL2 CFLAR CGB1 CGB2 CGGBP1 CGNL1 CGREF1 CGRRF1 CHAC1 CHADL CHAF1B CHCHD10 CHCHD2 CHCHD3 CHCHD4 CHCHD5 CHCHD6
CHCHD7 CHCT1 CHD1 CHD1L CHD2 CHD4 CHD6 CHD7 CHD8 CHD9 CHDH CHEK1 CHEK2 CHERP CHFR CHIC2 CHID1 CHILL1 CHIT1 CHKA CHLSN CHML CHMP1A CHMP1B CHMP2A
CHMP2B CHMP4A CHMP4B CHMP4C CHMP5 CHMP6 CHMP7 CHN2 CHORDC1 CHP1 CHPF CHPF2 CHPT1 CHRAC1 CHRNA2 CHRNG CHROMR CHST10 CHST11 CHST13 CHST14 CHSY1 CHTF18 CHTF8 CHUK
CHURC1 CHURC1-FNTB CIAO1 CIAO2A CIAO2B CIAO3 CIAPIN1 CIB2 CIC CIDECP1 CILK1 CIMAP1B CIMIP2C CIMIP6 CIP2A CIPC CIRBP CIROZ CISD1 CISD3 CISH CITED2 CITED4 CIZ1 CKAP2
CKAP2-DT CKAP5 CKB CKLF CKLF-CMTM1 CKMT2-AS1 CKS1B CKS2 CLASP1 CLASP2 CLASRP CLBA1 CLCC1 CLCF1 CLCN2 CLCN3 CLCN7 CLDN12 CLDN14 CLDN16 CLDN4 CLDN6 CLDND1 CLDND2 CLEC16A
CLEC4OP CLHC1 CLIC1 CLIC3 CLIC4 CLINT1 CLIP1 CLIP2 CLK1 CLK3 CLK4 CLN5 CLN6 CLN8 CLNS1A CLOCK CLP1 CLPB CLPP CLPTM1 CLPTM1L CLPX CLSPN CLSTN3 CLTA
CLTB CLTC CLTCL1 CLU CLUH CLUHP3 CLUL1 CLYBL CMAS CMBL CMC1 CMC2 CMC4 CMPK2 CMTM3 CMTM4 CMTM8 CMTR1 CMTR2 CNBD2 CNDP2 CNEP1R1 CNGA1 CNGA3 CNGB1
CNIH2 CNIH4 CNKSR3 CNN3 CNNM2 CNNM3 CNNM4 CNOT1 CNOT10 CNOT12 CNOT2 CNOT3 CNOT4 CNOT6 CNOT6L CNOT7 CNOT8 CNP CNPPD1 CNPY2 CNPY3 CNPY4 CNRIP1 CNST CNTD1
CNTNAP1 CNTNAP2 CNTNAP5-DT CNTRL CNTROB COA1 COA3 COA5 COA6 COA6-AS1 COA7 COA8 COASY COBL COBLL1 COCH COG1 COG2 COG4 COG5 COG7 COG8 COIL COL13A1 COL16A1
COL18A1-AS2 COL1A1 COL26A1 COL27A1 COL2A1 COL4A6 COL6A4P1 COL8A2 COL9A2 COL9A3 COLCA1 COLEC11 COLGALT1 COMMD1 COMMD10 COMMD2 COMMD3 COMMD3-BMI1 COMMD4 COMMD5 COMMD6 COMMD7 COMMD8 COMMD9 COMP
COMT COMTD1 COP1 COPA COPB1 COPB2 COPB2-DT COPE COPG2 COPS3 COPS4 COPS5 COPS6 COPS7A COPS7B COPS8 COPS8-DT COPS9 COQ10A COQ4 COQ5 COQ7 COQ7-DT COQ8A COQ8B
COQ9 CORIN CORO1A CORO1C CORO2A CORO6 CORO7 CORO7-PAM16 COSMOC COX10 COX10-DT COX14 COX15 COX16 COX17 COX18 COX19 COX20 COX4I1 COX5A COX5B COX6A1 COX6B1 COX6CP7 COX7A2
COX7A2L COX8A COXFA4 COXFA4L2 COXFA4L3 CPA1 CPAMD8 CPAP CPB2-AS1 CPD CPE CPEB2 CPEB2-DT CPEB3 CPEB4 CPED1 CPLANE1 CPLANE2 CPLX2 CPN2 CPNE1 CPNE3 CPNE5 CPNE8 CPOX
CPQ CPSF1 CPSF2 CPSF3 CPSF4 CPSF4L CPSF6 CPSF7 CPT2 CPTP CPVL CRABP2 CRACR2A CRACR2B CRAMP1 CRAT CRB3 CRBN CRCP CREB1 CREB3 CREB3L4 CREBBP CREBL2 CREBRF
CREBZF CREG1 CRELD1 CRELD2 CREM CRIM1 CRIM1-DT CRIP2 CRIPT CRISPLD2 CRK CRKL CRLF3 CRLS1 CROCCP2 CROT CRPPA CRTAP CRTC2 CRTC3 CRTC3-AS1 CRY1 CRY2 CRYBB2P1 CRYBG2
CRYBG3 CRYL1 CRYM CRYZ CRYZL1 CRYZL2P CRYZL2P-SEC16B CS CSAD CSF1 CSHL1 CSK CSKMT CSNK1A1 CSNK1D CSNK1E CSNK1G2 CSNK2A1 CSNK2A2 CSNK2B CSPG5 CSPP1 CSRNP1 CSRNP2 CST3
CST9 CSTB CSTF1 CSTF2T CSTF3 CSTF3-DT CSTPP1 CT75 CTBP2 CTBS CTC1 CTCF CTCFL CTDNEP1 CTDP1 CTDSP1 CTDSP2 CTDSPL CTDSPL2 CTF1 CTH CTIF CTNNA1 CTNNA1-AS1 CTNNAL1
CTNNB1 CTNNBIP1 CTNNBL1 CTNS CTPS1 CTPS2 CTR9 CTSA CTSB CTSC CTSF CTSL CTSZ CTTN CTTNBP2NL CTU1 CTU2 CUEDC1 CUEDC2 CUL1 CUL2 CUL3 CUL4A CUL5 CUL7
CUL9 CUTA CUX1 CWC22 CWC25 CWC27 CWF19L1 CXADR CXCL8 CXorf38 CXXC1 CXXC4 CXXC5 CXXC5-AS1 CYB561 CYB561A3 CYB561D1 CYB5A CYB5B CYB5D1 CYB5D2 CYB5R3 CYB5R4 CYBC1 CYBRD1
CYC1 CYCS CYFIP1 CYGB CYLD CYP1A1 CYP20A1 CYP24A1 CYP26A1 CYP27B1 CYP2D6 CYP2E1 CYP2R1 CYP39A1 CYP3A7 CYP3A7-CYP3A51P CYP4F2 CYP4F3 CYP4V2 CYP51A1 CYP51A1-AS1 CYP8B1 CYREN CYRIB CYSRT1
CYSTM1 CYTH1 CYTH2 CZIB CZIB-DT D2HGDH DAAM2 DAB2IP DACT3 DACT3-AS1 DAD1 DAG1 DAGLA DAGLB DALRD3 DANCR DAND5 DAP DAP-DT DAP3 DAPK1 DARS1 DAXX DAZAP1 DAZAP2
DBF4 DBI DBIL5P DBN1 DBNDD1 DBNDD2 DBNL DBP DBR1 DBT DCAF11 DCAF13 DCAF15 DCAF16 DCAF17 DCAF5 DCAF6 DCAKD DCBLD1 DCBLD2 DCDC1 DCDC2 DCK DCLRE1A DCLRE1B
DCLRE1C DCN DCP1A DCP2 DCPH1 DCPS DCTD DCTN1 DCTN3 DCTN4 DCTN5 DCTN6 DCTN6-DT DCTPP1 DCUN1D2 DCUN1D3 DCUN1D4 DCUN1D5 DCXR DCXR-DT DDAH2 DDB1 DDC DDHD2 DDI2
DDIT3 DDIT4 DDOST DDR1 DDRGK1 DDX1 DDX11 DDX11-AS1 DDX11L10 DDX11L5 DDX17 DDX18 DDX19A DDX19A-DT DDX19B DDX21 DDX23 DDX24 DDX27 DDX31 DDX39A DDX39B DDX39B-AS1 DDX3X DDX46
DDX49 DDX5 DDX50 DDX51 DDX52 DDX54 DDX55 DDX59 DDX59-AS1 DDX6 DDX60L DEAF1 DECR1 DECR2 DEDD DEDD2 DEF6 DEF8 DEGS1 DEK DELE1 DENND10 DENND1A DENND1B DENND1C
DENND2B DENND2C DENND3 DENND3-AS1 DENND4A DENND4B DENND4C DENND5A DENND5B DENND5B-AS1 DENND6A DENND6A-DT DENR DEPDC1B DEPDC5 DEPDC7 DEPP1 DEPTOR DERL1 DERL2 DESI2 DET1 DEXI DFFA DFFB
DGAT1 DGAT2 DGAT2-DT DGCR2 DGCR6L DGCR8 DGKA DGKD DGKE DGKG DGKQ DGLUCY DGUOK DGUOK-AS1 DHCR24 DHCR7 DHCR7-DT DHDDS DHFR DHFR2 DHODH DHPS DHRS1 DHRS12 DHRS13
DHRS2 DHRS3 DHRS4 DHRS4-AS1 DHRS4L1 DHRS4L2 DHRS7 DHTKD1 DHX15 DHX29 DHX30 DHX32 DHX33 DHX34 DHX35 DHX36 DHX37 DHX8 DHX9 DIABLO DIAPH1 DIAPH3 DICER1 DICER1-AS1 DIDO1
DIMT1 DIP2A DIP2B DIP2C DIPK1A DIPK2A DIRC3 DIS3L DIS3L-AS1 DIS3L2 DISC1 DISP2 DISP3 DIXDC1 DKK1 DKKL1 DLAT DLC1 DLD DLEU2 DLG1 DLG1-AS1 DLG2 DLG3 DLG4
DLGAP4 DLGAP4-AS1 DLK2 DLL1 DLST DLX1 DLX2 DLX2-DT DLX4 DLX6 DMAC2 DMAC2L DMAP1 DMGDH DMKN DMTF1 DMTF1-AS1 DMTN DMXL1 DMXL2 DNA2 DNAAF1 DNAAF10 DNAAF11 DNAAF19
DNAAF3 DNAAF4 DNAAF4-CCPG1 DNAAF5 DNAAF8 DNAAF9 DNAH14 DNAH6 DNAH7 DNAI4 DNAI7 DNAJA2 DNAJA2-DT DNAJA3 DNAJB1 DNAJB11 DNAJB12 DNAJB2 DNAJB4 DNAJB5 DNAJB5-DT DNAJB6 DNAJB9 DNAJC1 DNAJC10
DNAJC11 DNAJC13 DNAJC14 DNAJC16 DNAJC17 DNAJC18 DNAJC19 DNAJC2 DNAJC22 DNAJC24 DNAJC25 DNAJC25-GNG10 DNAJC27 DNAJC27-AS1 DNAJC28 DNAJC3 DNAJC3-DT DNAJC30 DNAJC4 DNAJC5 DNAJC6 DNAJC7 DNAJC9 DNAJC9-AS1 DNASE1
DNASE2 DNER DNLZ DNM1 DNM1L DNMBP DNMT1 DNMT3A DNMT3B DNPEP DNPH1 DNTTIP1 DNTTIP2 DOC2A DOCK4 DOCK5 DOCK6 DOCK7 DOCK7-DT DOCK8 DOHH DOK1 DOK4 DOK6 DOLK
DOLPP1 DONSON DOP1A DORIP1 DOT1L DPAGT1 DPCD DPF1 DPF3 DPH1 DPH3 DPH5 DPH5-DT DPH6 DPH6-DT DPH7 DPM2 DPM3 DPP3 DPP7 DPP8 DPP9 DPY19L1 DPY19L2P3 DPY19L3
DPY19L3-DT DPY19L4 DPY30 DQX1 DR1 DRAM1 DRAM2 DRAP1 DRC10 DRC2 DRC4 DRC5 DRC7 DRC9 DRG1 DRG2 DSC2 DSCAML1 DSCC1 DSCR9 DSE DSG2 DSN1 DSP DSP-AS1
DST DSTN DTD1 DTD2 DTNA DTNB DTNBP1 DTWD1 DTWD2 DTX4 DTYMK DUS1L DUS2 DUS3L DUS4L DUSP10 DUSP11 DUSP12 DUSP14 DUSP15 DUSP19 DUSP22 DUSP28 DUSP3 DUSP4
DUSP6 DUSP9 DUT DUX4L17 DUX4L18 DVL1 DVL2 DVL3 DXO DYM DYNC1I2 DYNC1LI1 DYNC1LI2 DYNC1LI2-DT DYNC2H1 DYNC2I1 DYNC2I2 DYNLL1 DYNLL2-DT DYNLRB1 DYNLRB2 DYNLT1 DYNLT2 DYNLT2B DYNLT3
DYRK1A DYRK2 DYRK3 DYRK3-AS1 DYRK4 DZIP3 E2F1 E2F2 E2F3 E2F4 E2F5 E2F6 E2F7 E4F1 EAF1 EAF2 EAPP EARS2 EBAG9 EBF1 EBF4 EBLN3P EBPL ECD ECE1
ECE2 ECH1 ECHDC1 ECHDC2 ECI1 ECI2 ECI2-DT ECPAS ECSIT EDARADD EDC3 EDC4 EDEM1 EDEM2 EDEM3 EDF1 EDRF1 EDRF1-DT EEA1 EED EEF1A1 EEF1A1P23 EEF1AKMT1 EEF1AKMT2 EEF1AKMT3
EEF1B2 EEF1D EEF1E1 EEF1G EEF2 EEF2K EEFSEC EEIG2 EFCAB10-AS1 EFCAB11 EFCAB13 EFCAB14 EFCAB5 EFCAB7 EFEMP2 EFHB EFHC1 EFHD1 EFHD2 EFL1 EFNA1 EFNA3 EFNA4 EFNA4-EFNA3 EFR3B
EFTUD2 EGFL7 EGLN2 EGLN3 EGR1 EGR3 EGR4 EHBP1 EHBP1-AS1 EHBP1L1 EHD1 EHD2 EHD4 EHHADH EHMT1 EI24 EID1 EIF1 EIF1AD EIF1AY EIF1B EIF2A EIF2AK1 EIF2AK2 EIF2AK3
EIF2AK3-DT EIF2AK4 EIF2AP2 EIF2AP3 EIF2B1 EIF2B2 EIF2B3 EIF2B4 EIF2B5 EIF2D EIF2S1 EIF2S3 EIF3B EIF3D EIF3E EIF3F EIF3G EIF3H EIF3I EIF3J EIF3J-DT EIF3K EIF3L EIF3M EIF4A1
EIF4A2 EIF4A3 EIF4B EIF4E EIF4E2 EIF4EBP1 EIF4EBP2 EIF4EBP3 EIF4ENIF1 EIF4G2 EIF4G3 EIF4H EIF5 EIF5A EIF5B EIF6 EIPR1 ELAC1 ELAC2 ELANE ELAPOR1 ELAVL1 ELF1 ELF2 ELF3
ELK4 ELL ELL2 ELL3 ELMO2 ELMOD3 ELN ELOA ELOA-AS1 ELOF1 ELOVL1 ELOVL2 ELOVL2-AS1 ELOVL3 ELOVL5 ELOVL6 ELOVL7 ELP1 ELP2 ELP3 ELP4 ELP5 EMBP1 EMC1 EMC1-AS1
